Tumor suppressor
Homo sapiens, Human Protein Atlas

Genes (182):
RASA1, PHLPP2, SASH1, LACTB, DMTF1, BRCA2, RHOB, WWOX, WT1, RBL2, TRIM24, MCTS1, MTSS1, PTCH1, ERRFI1, HIC1, TCHP, FYRD1, ATM, APC, LATS2, RASL10A, TUSC2, FH, SIRT6,
BLCAP, PRKCD, RASSF5, TMEM127, ARHGAP20, MN1, PDCD4, CCAR2, EFNA1, AMBRA1, RASSF4, XAF1, SIK1, EPHB2, MLH1, SDHA, MAFB, DAPK3, TP53, ING4, PML, EXT1, DPH1, MUTYH, PLPP5,
TP73, ARID3B, MAPKAPK5, PYHIN1, FRK, HIF3A, KLK10, DAB2IP, VWA5A, KCTD6, LZTS1, KANK1, CDKN2A, MIMS2, SLC5A8, ZDHHC17, PYCARD, CDK2AP1, PTEN, MFHAS1, RB1CC1, TSC1, MCC, SUSD2, DCC,
AXIN1, LATS1, PGCKA1, PMS2, GSDME, STK11, DMTN, KCTD11, FHIT, GPR68, CTCF, NEURL1, DLC1, ZMYND8, MUC1, CADM1, PINX1, IRF1, NF2, RBL1, BUB1B, HTATIP2, RPS6KA2, BRCA1, RBMX,
GPS2, NBL1, FAM120A, FES, PANO1, RB1, LGR6, PBRM1, RAP1A, BAX, PALB2, DLEC1, CDKN1B, NDRG2, TMEM196, PRKCI, NF1, AIM2, RECK, CHD5, CDKN2D, PLEKHG2, XRN1, CDC73, NAA80,
RASSF2, DAB2, AGAP2, ZBTB7C, MAF, PAF1, PLK2, EPB41L3, KCTD21, HPGD, BCL10, BRMS1, ZMYND11, PHLDA3, LIN9, LIMD1, PARK7, EXT2, TCP10L, ING1, NPRL2, PMS1, SETD2, CREBL2, CYLD,
GPRC5A, NKX3-1, MTUS1, CADM4, CDKN1C, GPR15LG, SMARCB1, BRD7, CAVIN3, PRR5, TSC2, DIS3L2, SUSD6, CDKN2B, VHL, MSH2, TET2, BANP, PNN, RASSF1, SUFU, C10orf90, TP53INP1, PHLPP1, DMBT1,
STARD13, TXNIP, CHEK2, SIRT4, SYNPO2, PLEKHO1, FLCN
